# PHso2R

Organism: Caenorhabditis elegans
Source: Alliance of Genome Resources curated wild-type expression

Post-embryonic cell of pedigree TR.pap, phasmid sockets.

Genes expressed here (15):
- unc-73 (CRAL-TRIO domain-containing protein;DH domain-containing protein;Rho guanine nucleotide exchange factor 26;Triple functional domain protein): (Nematoda Life Stage, in situ reporter) PMID:9529254
- daf-6 (SSD domain-containing protein): (Nematoda Life Stage, in situ reporter) PMID:15935778
- alr-1 (Homeobox ARX homolog alr-1): (Nematoda Life Stage, in situ reporter) PMID:16055504
- wrt-5 (Warthog protein 5): (Nematoda Life Stage, in situ reporter) PMID:10523520
- lin-44 (Abnormal cell lineage protein 44): (Nematoda Life Stage, RNA in situ) PMID:21653614
- mab-31 (Male abnormal protein mab-31): (Nematoda Life Stage, in situ reporter) PMID:20687916
- hlh-29 (BHLH domain-containing protein): (Nematoda Life Stage, in situ reporter) PMID:17258327
- ser-3 (G-protein coupled receptors family 1 profile domain-containing protein): (Nematoda Life Stage, in situ reporter) PMID:17021164
- trak-1 (HAP1 N-terminal domain-containing protein): (Nematoda Life Stage, in situ reporter) PMID:18592415
- lite-1 (High-energy light unresponsive protein 1): (Nematoda Life Stage, in situ reporter) PMID:25640076
- unc-53 (Adapter protein unc-53;Calponin-homology (CH) domain-containing protein): (Nematoda Life Stage, in situ reporter) PMID:12091307
- ahr-1 (Aryl hydrocarbon receptor protein 1): (Nematoda Life Stage, in situ reporter) PMID:15136141
- ztf-16 (Zinc finger protein ztf-16): (Nematoda Life Stage, in situ reporter) PMID:22298710
- pnc-1 (nicotinamidase): (Nematoda Life Stage, in situ reporter) PMID:24753121
- inx-5 (Innexin-5): (Nematoda Life Stage, in situ reporter) PMID:19621339

Identifier: WBbt:0004106
Synonyms: TR.pap
Parent terms: is a post-embryonic cell; is a phasmid socket cell; part of phasmid right sensillum; part of lumbar ganglion right
